GO term: positive regulation of primary miRNA processing
Species: Sus scrofa
Database: Gene Ontology annotations
Description: Any process that activates or increases the frequency, rate or extent of primary microRNA processing.
Identifier: GO:2000636
Synonyms: positive regulation of pri-miRNA processing; positive regulation of primary microRNA processing
Parent terms: is a positive regulation of miRNA processing; is a regulation of primary miRNA processing
Regulates: positively regulates primary miRNA processing
Aspect: biological process
Evidence codes: IEA electronic annotation

Genes annotated directly (1):
- TGFB1 (transforming growth factor beta 1): involved in, IEA
